Organism: Homo sapiens
Source: Harmonizome dataset Pathway Commons Protein-Protein Interactions
Set type: interacting protein
Association: protein-protein associations from low-throughput or high-throughput protein-protein interaction data
Measurement: association by data aggregation

Genes (9):
ANKRD11, ELAVL1, HNF4A, MYC, SUV39H1, UBC, VDR, ZDHHC17, ZGPAT

Gene set: CDCA7L
cell division cycle associated 7-like.  (NCBI Entrez Gene Database, 55536)
Link: http://www.ncbi.nlm.nih.gov/gene/55536
